# GOCC_LSM2_8_COMPLEX

Organism: Mus musculus
Source: MSigDB 2026.2.Mm, GO cellular component

Lsm2-8 complex

Members (7):
- Lsm2 (LSM2 homolog, U6 small nuclear RNA and mRNA degradation associated)
- Lsm3 (LSM3 homolog, U6 small nuclear RNA and mRNA degradation associated)
- Lsm4 (LSM4 homolog, U6 small nuclear RNA and mRNA degradation associated)
- Lsm5 (LSM5 homolog, U6 small nuclear RNA and mRNA degradation associated)
- Lsm6 (LSM6 homolog, U6 small nuclear RNA and mRNA degradation associated)
- Lsm7 (LSM7 homolog, U6 small nuclear RNA and mRNA degradation associated)
- Lsm8 (LSM8 homolog, U6 small nuclear RNA associated)

Exact source: GO:0120115
